autosomal recessive spinocerebellar ataxia 8
Homo sapiens, DISEASES (Jensen lab), knowledge channel; confidence from 1 to 5

An autosomal recessive cerebellar ataxia characterized by slowly progressive neurodegeneration resulting in gait ataxia and other cerebellar signs, spasticity, secondary musculoskeletal abnormalities, and ocular movement anomalies that has material basis in homozygous or compound heterozygous mutation in SYNE1 on chromosome 6q25.2.

Identifier: DOID:0111618
Synonyms: Arca1; autosomal recessive ataxia, Beauce type; Autosomal Recessive Cerebellar Ataxia Type 1; recessive ataxia of Beauce; SCAR8; SYNE1-related autosomal recessive cerebellar ataxia
Parent terms: is a autosomal recessive cerebellar ataxia

Genes annotated directly (1):
- SYNE1 (spectrin repeat containing nuclear envelope protein 1): confidence 5, MedlinePlus
